# DMRTA2 (DMRT like family A2)

Organism: Homo sapiens
Source: ChEA3 tissue library, breast
Content: genes co-expressed with the factor in samples of this tissue

Co-expressed genes (300):
POM121L4P RP11-548K12.7 AC104131.1 TMEM17 OR10H1 LHFPL1 RP11-570J4.2 IFNLR1 SPMAP1 CH507-236L23.5 SLC4A9 CAPZA3 TAS1R2 DMC1 RPSAP66 ZNF555 DMRTB1 BMS1P8 DRD3 MAG PEAK3 AC138035.3 KRT8P19 DPEP3 DUSP8P2
OR2P1P OR7A18P AC068831.12 R3HDM4 RP11-345P4.11 IMP3P1 POM121L10P GAPDHP45 CTD-2555K7.3 RP11-20P5.2 FGFR3P1 ACNATP RP5-998G20.1 AC114814.2 IZUMO1R SHC1P1 NPAP1P6 U51561.1 RPSAP34 CICP7 CLRN2 ACTL7B C10orf62 AC093166.2 LY6L
MTND2P17 NYX OR51S1 ADAMTSL1 RP4-562J12.1 ECM1P2 RP1-159M24.1 MRPS21P2 FGF6 SLC25A36P1 OR4A4P AC002523.1 RP1-169K13.3 GNAT1 UGT2A2 MARK2P17 GYG1P1 PURA DAGLB IL17B KRT74 AC062016.2 OR4B1 AC006130.4 ZAN
AC097523.1 PHOX2B POU5F1P6 OR2L1P GLT6D1 RP11-424C20.2 NUS1P3 UBBP3 RP11-963H1.1 RP11-420L9.2 GLUD1P3 RP11-351O2.2 ASIC2 BCAR1P2 TAAR2 GGTA2P RPL34P29 IFNA10 LA16C-60H5.7 CCN6 MRGPRX3 OR2T27 RP11-548K12.6 SERPINA2 OR4G4P
RP11-959I15.1 FATE1 SPATA31F2P CAPN14 AC111200.7 OR1S2 LGI3 CICP19 KRTAP4-5 SLC25A6P1 GAPDHP23 RP11-344N17.6 GPR83 HMGB3P7 SNX18P9 GOLGA2P4 RP11-6B19.3 OR6J1 AC013399.3 OR1A1 GLTPD2 AF238378.7 CBFA2T2 AC006022.4 TMEM235
PLPP4 KRT27 ZNF536 NTSR2 TMEM229A ALG1L15P KRTAP5-5 RP11-492D6.3 TNRC18P2 RP11-29B11.5 KIR2DL2 RP13-672B3.5 MAGEA10 SLAMF1 IGHVII-78-1 HSD3BP1 RP11-395C3.1 RUFY3 ZNF274 KRTAP10-3 RP11-417B4.3 RRP7A OR51H2P RPSAP15 OR4A42P
RP11-810H18.1 CST13P TTBK1 AC005336.5 MTCO2P9 GAPDHP48 FOXL2 MPC1L HIGD1AP14 RP11-864J10.2 TEX55 REG1B SERPINH1P1 LCN9 RP11-116B19.2 AQP2 RPL18AP16 PDE4C AC104308.2 BPIFB4 SALL4P6 RBM8B DNAJB1P1 CTDP1 MTCO1P52
RP11-457I16.4 ARF1P3 CDNF TMEM97P1 AC005722.4 AC010240.3 RP11-1360M22.2 ZNF415 SFPQP1 OPN4 MUC17 KRTAP4-1 GAPDHP21 CFAP57 GRAMD4P6 IL3 ATP4A ADAD1 ATOH7 R3HDML RP4-593M8.1 GLUD1P2 DUSP8P1 OR2A7 PGA5
CRLF2 NR1H3 LIPM RP11-356C4.6 SLC36A3 DENND1C HNRNPA1P39 OR7A1P FKBP11 RP11-641A6.8 SSTR4 CTC-295J13.3 FAR2P4 OR52B6 USP17L5 POU2F3 RP11-368P15.1 RFKP2 RPP25L TOMM40L RP11-1109M24.13 CACTIN VRTN RP11-404G16.2 PRSS36
RIBC1 RP11-24M17.5 SSX6P RP11-267M23.6 PTP4A1P3 IGKV2D-18 CD2 ZSCAN20 NKX2-3 OR2L2 HMGN1P2 SIGLEC12 SSTR5 SPATA31C1 ERVFRD-3 ZFYVE21 KCNT2 SRRM4 RP11-336N8.2 OR8G1 SLC22A10 AL022345.10 RP11-335G20.7 KRT16P3 ZMYND15
AF196972.4 OR7E158P NF1P12 LL22NC03-80A10.6 POM121L6P KRT42P CCDC12 ULBP2 RP11-767C4.1 PRR13P3 HLA-J CTD-2200P10.1 RP11-93O17.1 AC009518.2 MROH7-TTC4 FMO9P SMAD4 RP5-890O15.3 TRIP13 RP13-93L13.2 PHYHIPL MYLKP1 NKX2-6 TMEM35A C1orf174
CHRM2 SF3B5 ZNF71 CCDC27 RASGRP3 DEFA5 FREM3 GOLGA2P8 RP11-409K20.7 SLC29A4P1 KLF2P1 TRIM24 CLUHP3 RP11-791G16.4 HRH2 KIR2DP1 RP11-212D19.5 GGTLC2 CTD-2160D9.1 MEP1AP4 TRIM49D2 IGHVII-53-1 RPL29P25 RP13-444K19.1 RP3-412A9.15
